Relations of Homo sapiens PINK1 in curated interaction databases, through Pathway Commons

PINK1 interacts with A2M (BioGRID) [PMID 31300519]; A2ML1 (BioGRID) [PMID 33961781]; ACAA2 (BioGRID) [PMID 33961781]; ACACA (BioGRID) [PMID 31300519]; ACIN1 (BioGRID) [PMID 31300519]; ACLY (BioGRID) [PMID 31300519]; ACP3 (BioGRID) [PMID 33961781]; ACP7 (BioGRID) [PMID 33961781]; ACSL1 (BioGRID) [PMID 33961781]; ACSL3 (BioGRID) [PMID 31300519]; ACTB (BioGRID) [PMID 31300519]; ACTG2 (BioGRID) [PMID 31300519]; ACTN4 (BioGRID) [PMID 31300519]; ADRM1 (BioGRID) [PMID 31300519]; AGR2 (BioGRID) [PMID 33961781]; AHCY (BioGRID) [PMID 31300519]; AHNAK (BioGRID) [PMID 31300519]; AHNAK2 (BioGRID) [PMID 33961781]; AIFM1 (BioGRID) [PMID 31300519]; AKR1B1 (BioGRID) [PMID 31300519]; AKR1C2 (BioGRID) [PMID 33961781]; AKT1 (BioGRID) [PMID 21177249]; ALB (BioGRID) [PMID 31300519]; ALDOA (BioGRID) [PMID 31300519]; ALOX15B (BioGRID) [PMID 33961781].
PINK1 interacts with AMBRA1 (BioGRID) [PMID 34798798]; AMFR (BioGRID) [PMID 31300519]; ANXA6 (BioGRID) [PMID 31300519]; ANXA8 (BioGRID) [PMID 33961781]; AP2B1 (IntAct) [PMID 32814053]; APCS (BioGRID) [PMID 33961781]; APOH (BioGRID) [PMID 33961781]; APP (IntAct) [PMID 32814053]; APPL2 (IntAct/BioGRID) [PMID 25814554]; ARAF (BioGRID) [PMID 31300519]; ARCN1 (BioGRID) [PMID 31300519]; ARF1 (BioGRID) [PMID 31300519]; ARF5 (BioGRID) [PMID 33961781]; ARHGAP1 (BioGRID) [PMID 33961781]; ARHGDIA (BioGRID) [PMID 31300519]; ARHGEF1 (BioGRID) [PMID 33961781]; ASNS (BioGRID) [PMID 31300519]; ASPSCR1 (BioGRID) [PMID 31300519]; ATAD3A (BioGRID) [PMID 31300519]; ATAD3B (BioGRID) [PMID 31300519]; ATF1 (BioGRID) [PMID 31300519]; ATF2 (BIND) [PMID 15546613]; ATG5 (BioGRID) [PMID 36357363]; ATIC (BioGRID) [PMID 31300519]; ATP12A (BioGRID) [PMID 33961781].
PINK1 interacts with ATP1A1 (BioGRID) [PMID 31300519]; ATP2A2 (BioGRID) [PMID 31300519]; ATP5F1A (BioGRID) [PMID 31300519]; ATP5PO (BioGRID) [PMID 31300519]; ATP6V1A (BioGRID) [PMID 31300519]; ATR (BioGRID) [PMID 31300519]; ATRIP (BioGRID) [PMID 31300519]; ATXN2L (BioGRID) [PMID 31300519]; BAG2 (BioGRID) [PMID 24383081, 24513209]; BAG3 (BioGRID) [PMID 31300519]; BAG5 (BioGRID) [PMID 24475098]; BAG6 (BioGRID) [PMID 31300519, 32332095]; BCAP31 (BioGRID) [PMID 31300519]; BCL2L1 (BioGRID) [PMID 24999239, 32088314]; BCL2L2 (BioGRID) [PMID 24999239]; BCL2L2-PABPN1 (BioGRID) [PMID 24999239]; BCLAF1 (BioGRID) [PMID 31300519]; BIRC5 (IntAct) [PMID 32814053]; BNIP3 (BioGRID) [PMID 27528605]; C1QB (BioGRID) [PMID 33961781]; C1QC (BioGRID) [PMID 33961781]; C1orf35 (BioGRID) [PMID 31300519]; C3 (BioGRID) [PMID 33961781]; C4A (BioGRID) [PMID 31300519, 33961781]; C4B (BioGRID) [PMID 31300519].
PINK1 interacts with C4B_2 (BioGRID) [PMID 31300519]; CA2 (BioGRID) [PMID 31300519]; CACYBP (BioGRID) [PMID 31300519]; CAD (BioGRID) [PMID 31300519]; CALML3 (BioGRID) [PMID 33961781]; CALML5 (BioGRID) [PMID 31300519, 33961781]; CALR (BioGRID) [PMID 31300519]; CANX (BioGRID) [PMID 31300519]; CAPNS2 (BioGRID) [PMID 33961781]; CASC3 (BioGRID) [PMID 31300519]; CASP14 (BioGRID) [PMID 31300519]; CBR1 (BioGRID) [PMID 33961781]; CBR3 (BioGRID) [PMID 33961781]; CCT3 (BioGRID) [PMID 31300519]; CCT4 (BioGRID) [PMID 31300519]; CCT5 (BioGRID) [PMID 31300519]; CCT6A (BioGRID) [PMID 31300519]; CCT7 (BioGRID) [PMID 31300519]; CCT8 (BioGRID) [PMID 31300519]; CD44 (BioGRID) [PMID 31300519]; CD55 (BioGRID) [PMID 31300519]; CD81 (BioGRID) [PMID 35879267]; CDC37 (IntAct/BioGRID) [PMID 18003639, 18359116, 21151955, 25036637, 28438176, 30783609]; CDC40 (BioGRID) [PMID 31300519]; CDSN (BioGRID) [PMID 31300519].
PINK1 interacts with CEBPZ (BioGRID) [PMID 31300519]; CFL1 (BioGRID) [PMID 31300519]; CGN (BioGRID) [PMID 31300519]; CHD4 (BioGRID) [PMID 31300519]; CILP2 (BioGRID) [PMID 31300519]; CKAP4 (BioGRID) [PMID 33961781]; CLINT1 (BioGRID) [PMID 31300519]; CLPB (IntAct/BioGRID) [PMID 32707033]; CLTC (BioGRID) [PMID 31300519]; CLU (IntAct) [PMID 31413325]; CLUH (IntAct/BioGRID) [PMID 32707033, 33961781]; COL15A1 (IntAct/BioGRID) [PMID 32707033]; COL1A1 (BioGRID) [PMID 31300519]; COL5A3 (BioGRID) [PMID 31300519]; COPS8 (BioGRID) [PMID 22388932]; CRLS1 (BioGRID) [PMID 24703837]; CRNKL1 (BioGRID) [PMID 31300519]; CRYAB (BioGRID) [PMID 33961781]; CSE1L (BioGRID) [PMID 31300519]; CST6 (BioGRID) [PMID 33961781]; CSTA (BioGRID) [PMID 31300519]; CTPS1 (BioGRID) [PMID 31300519]; CTSD (BioGRID) [PMID 31300519]; CTSV (BioGRID) [PMID 33961781]; CTTN (BioGRID) [PMID 31300519].
PINK1 interacts with CUX1 (BioGRID) [PMID 31300519]; CYB5R1 (BioGRID) [PMID 33961781]; CYB5R2 (BioGRID) [PMID 33961781]; DBN1 (BioGRID) [PMID 31300519]; DBNL (BioGRID) [PMID 33961781]; DCD (BioGRID) [PMID 31300519]; DDX17 (BioGRID) [PMID 31300519]; DDX21 (BioGRID) [PMID 31300519]; DDX39B (BioGRID) [PMID 31300519]; DDX3X (BioGRID) [PMID 31300519]; DDX41 (BioGRID) [PMID 31300519]; DDX5 (BioGRID) [PMID 31300519]; DDX6 (BioGRID) [PMID 31300519]; DHRS1 (BioGRID) [PMID 33961781]; DHRS9 (BioGRID) [PMID 33961781]; DHX15 (BioGRID) [PMID 31300519]; DHX16 (BioGRID) [PMID 31300519]; DHX8 (BioGRID) [PMID 31300519]; DHX9 (BioGRID) [PMID 31300519]; DIS3 (BioGRID) [PMID 31300519]; DLAT (BioGRID) [PMID 31300519]; DNAJC7 (BioGRID) [PMID 31300519]; DNM1L (BioGRID) [PMID 25591737]; DROSHA (BioGRID) [PMID 31300519]; DSC1 (BioGRID) [PMID 31300519].
PINK1 interacts with DSC2 (BioGRID) [PMID 33961781]; DSC3 (BioGRID) [PMID 33961781]; DSG1 (BioGRID) [PMID 31300519]; DSG2 (BioGRID) [PMID 31300519]; DSG3 (BioGRID) [PMID 33961781]; DSP (BioGRID) [PMID 31300519]; DST (BioGRID) [PMID 31300519]; DYNC1H1 (BioGRID) [PMID 31300519]; DYNC1I2 (BioGRID) [PMID 31300519]; E2F1 (BIND) [PMID 11799066, 11799067, 15706352, 15731768]; E2F2 (BIND) [PMID 15706352]; E2F3 (BIND) [PMID 15706352]; E2F4 (BIND) [PMID 11799066, 11799067, 15525513, 15706352, 15782160, 15861133]; ECD (BioGRID) [PMID 31300519]; EEF1A1 (BioGRID) [PMID 31300519]; EEF1G (BioGRID) [PMID 31300519]; EEF2 (BioGRID) [PMID 31300519]; EFTUD2 (BioGRID) [PMID 31300519]; EGR2 (BIND) [PMID 11909874]; EGR3 (BIND) [PMID 11909874]; EHD4 (BioGRID) [PMID 33961781]; EIF2S1 (BioGRID) [PMID 31300519]; EIF3A (BioGRID) [PMID 31300519]; EIF3B (BioGRID) [PMID 31300519]; EIF3C (BioGRID) [PMID 31300519].
PINK1 interacts with EIF3L (BioGRID) [PMID 31300519]; EIF4A1 (BioGRID) [PMID 31300519]; EIF4A3 (BioGRID) [PMID 31300519]; EIF4B (BioGRID) [PMID 31300519]; EIF5B (BioGRID) [PMID 31300519]; ENDOU (BioGRID) [PMID 33961781]; ENO1 (BioGRID) [PMID 31300519]; EPPK1 (BioGRID) [PMID 31300519]; EPRS1 (BioGRID) [PMID 31300519]; ERLIN1 (IntAct/BioGRID) [PMID 30021884]; EVPL (BioGRID) [PMID 33961781]; EZR (BioGRID) [PMID 31300519]; FABP5 (BioGRID) [PMID 31300519]; FADS2 (BioGRID) [PMID 33961781]; FANCG (BioGRID) [PMID 31300519]; FARSB (BioGRID) [PMID 31300519]; FASN (BioGRID) [PMID 31300519]; FBXO7 (IntAct/BioGRID) [PMID 23933751, 32493843]; FDFT1 (BioGRID) [PMID 33961781]; FEZ2 (IntAct) [PMID 32814053]; FGB (BioGRID) [PMID 33961781]; FGG (BioGRID) [PMID 33961781]; FHOD1 (BioGRID) [PMID 31300519]; FKBP4 (BioGRID) [PMID 31300519]; FKBP5 (BioGRID) [PMID 30734931, 33961781].
PINK1 interacts with FLG (BioGRID) [PMID 31300519]; FLG2 (BioGRID) [PMID 31300519]; FLNA (BioGRID) [PMID 31300519]; FLNB (BioGRID) [PMID 31300519]; FLNC (BioGRID) [PMID 31300519]; FOXM1 (BIND) [PMID 15654331]; FTL (BioGRID) [PMID 33961781]; FUBP1 (BioGRID) [PMID 31300519]; FUBP3 (BioGRID) [PMID 31300519]; FUS (BioGRID) [PMID 31300519]; FXR1 (BioGRID) [PMID 31300519]; GAN (BioGRID) [PMID 31300519]; GANAB (BioGRID) [PMID 31300519]; GAPDH (BioGRID) [PMID 31300519]; GARS1 (BioGRID) [PMID 31300519]; GART (BioGRID) [PMID 31300519]; GATAD2A (BioGRID) [PMID 31300519]; GCN1 (BioGRID) [PMID 31300519]; GDPD3 (BioGRID) [PMID 33961781]; GGCT (BioGRID) [PMID 31300519]; GLUL (BioGRID) [PMID 33961781]; GM2A (BioGRID) [PMID 33961781]; GMPS (BioGRID) [PMID 31300519]; GOLGA2 (BioGRID) [PMID 33961781]; GPI (BioGRID) [PMID 31300519].
PINK1 interacts with GSDMA (BioGRID) [PMID 33961781]; GSN (BioGRID) [PMID 31300519]; GSPT1 (BioGRID) [PMID 31300519]; GSTM3 (BioGRID) [PMID 33961781]; H1-3 (BioGRID) [PMID 31300519]; H1-4 (BioGRID) [PMID 31300519]; H2AC11 (BioGRID) [PMID 31300519]; H2AC12 (BioGRID) [PMID 31300519]; H2AC13 (BioGRID) [PMID 31300519]; H2AC14 (BioGRID) [PMID 31300519]; H2AC15 (BioGRID) [PMID 31300519]; H2AC16 (BioGRID) [PMID 31300519]; H2AC17 (BioGRID) [PMID 31300519]; H2AC18 (BioGRID) [PMID 31300519]; H2AC19 (BioGRID) [PMID 31300519]; H2AC20 (BioGRID) [PMID 31300519, 33961781]; H2AC25 (BioGRID) [PMID 31300519]; H2AC4 (BioGRID) [PMID 31300519]; H2AC6 (BioGRID) [PMID 31300519]; H2AC7 (BioGRID) [PMID 31300519]; H2AC8 (BioGRID) [PMID 31300519]; H2AJ (BioGRID) [PMID 31300519]; H2BC11 (BioGRID) [PMID 31300519]; H2BC12 (BioGRID) [PMID 31300519]; H2BC12L (BioGRID) [PMID 31300519].
PINK1 interacts with H2BC13 (BioGRID) [PMID 31300519]; H2BC14 (BioGRID) [PMID 31300519]; H2BC15 (BioGRID) [PMID 31300519]; H2BC17 (BioGRID) [PMID 31300519]; H2BC18 (BioGRID) [PMID 31300519]; H2BC21 (BioGRID) [PMID 31300519]; H2BC26 (BioGRID) [PMID 31300519]; H2BC3 (BioGRID) [PMID 31300519]; H2BC5 (BioGRID) [PMID 31300519]; H2BC9 (BioGRID) [PMID 31300519]; H4C1 (BioGRID) [PMID 31300519]; H4C11 (BioGRID) [PMID 31300519]; H4C12 (BioGRID) [PMID 31300519]; H4C13 (BioGRID) [PMID 31300519]; H4C14 (BioGRID) [PMID 31300519]; H4C15 (BioGRID) [PMID 31300519]; H4C16 (BioGRID) [PMID 31300519]; H4C2 (BioGRID) [PMID 31300519]; H4C3 (BioGRID) [PMID 31300519]; H4C4 (BioGRID) [PMID 31300519]; H4C5 (BioGRID) [PMID 31300519]; H4C6 (BioGRID) [PMID 31300519]; H4C8 (BioGRID) [PMID 31300519]; H4C9 (BioGRID) [PMID 31300519]; HADHA (BioGRID) [PMID 31300519].
PINK1 interacts with HAND2 (BioGRID) [PMID 31300519]; HDLBP (BioGRID) [PMID 31300519, 33961781]; HEPHL1 (BioGRID) [PMID 33961781]; HMGCS1 (BioGRID) [PMID 33961781]; HMOX1 (BioGRID) [PMID 33961781]; HNF4A (BIND) [PMID 14988562]; HNRNPA1 (BioGRID) [PMID 31300519]; HNRNPA2B1 (BioGRID) [PMID 31300519]; HNRNPA3 (BioGRID) [PMID 31300519]; HNRNPC (BioGRID) [PMID 31300519]; HNRNPD (BioGRID) [PMID 31300519]; HNRNPH1 (BioGRID) [PMID 31300519]; HNRNPH2 (BioGRID) [PMID 31300519]; HNRNPK (BioGRID) [PMID 31300519]; HNRNPL (BioGRID) [PMID 31300519]; HNRNPM (BioGRID) [PMID 31300519]; HNRNPR (BioGRID) [PMID 31300519]; HNRNPU (BioGRID) [PMID 31300519]; HOXA3 (BioGRID) [PMID 31300519]; HSD17B10 (BioGRID) [PMID 25591737, 31300519]; HSH2D (IntAct/BioGRID) [PMID 25814554]; HSP90AA1 (BioGRID) [PMID 18003639, 18359116, 21151955, 22939624, 28438176, 31300519 and 1 more]; HSP90AA5P (BioGRID) [PMID 33961781]; HSP90AB1 (IntAct/BioGRID) [PMID 18003639, 22939624, 31300519, 33961781]; HSP90AB3P (BioGRID) [PMID 33961781].
PINK1 interacts with HSP90AB4P (BioGRID) [PMID 33961781]; HSP90B1 (BioGRID) [PMID 31300519]; HSPA1A (BioGRID) [PMID 23885119, 31300519]; HSPA1B (BioGRID) [PMID 23885119, 31300519]; HSPA1L (BioGRID) [PMID 31300519]; HSPA2 (BioGRID) [PMID 31300519]; HSPA4 (BioGRID) [PMID 18359116, 21151955, 31300519]; HSPA5 (BioGRID) [PMID 31300519]; HSPA6 (BioGRID) [PMID 31300519]; HSPA7 (BioGRID) [PMID 23885119, 31300519]; HSPA8 (BioGRID) [PMID 31300519]; HSPA9 (BioGRID) [PMID 31300519]; HSPD1 (BioGRID) [PMID 31300519]; HTATSF1 (BioGRID) [PMID 31300519]; HTRA2 (BioGRID) [PMID 17906618]; HTT (IntAct) [PMID 32814053]; HUWE1 (BioGRID) [PMID 31300519]; HYOU1 (BioGRID) [PMID 31300519]; IARS1 (BioGRID) [PMID 31300519]; IARS2 (BioGRID) [PMID 31300519]; IDH2 (BioGRID) [PMID 33961781]; IFT74 (BioGRID) [PMID 31300519]; IGF2BP1 (BioGRID) [PMID 31300519]; IGF2BP2 (BioGRID) [PMID 31300519]; IGF2BP3 (BioGRID) [PMID 31300519].
PINK1 interacts with IGLC2 (BioGRID) [PMID 33961781]; IGLL5 (BioGRID) [PMID 33961781]; IL1RN (BioGRID) [PMID 33961781]; IL36G (BioGRID) [PMID 33961781]; ILF3 (BioGRID) [PMID 31300519]; IMMT (BioGRID) [PMID 19152501, 27153535]; IMPA2 (BioGRID) [PMID 33961781]; IMPDH2 (BioGRID) [PMID 31300519]; IQGAP1 (BioGRID) [PMID 31300519]; IQSEC1 (IntAct) [PMID 32814053]; IRAK1 (BioGRID) [PMID 23244239, 31300519]; IRF2BP2 (BioGRID) [PMID 31300519]; IRF3 (BioGRID) [PMID 31139191]; IRS4 (BioGRID) [PMID 21151955, 31300519]; ITGA6 (BioGRID) [PMID 31300519]; IVL (BioGRID) [PMID 33961781]; JARID2 (BIND) [PMID 15542826]; JUN (BIND) [PMID 15546613]; JUP (BioGRID) [PMID 31300519, 33961781]; KARS1 (BioGRID) [PMID 31300519]; KCTD3 (BioGRID) [PMID 31300519]; KDM5A (BIND) [PMID 15949438]; KHDRBS1 (BioGRID) [PMID 31300519]; KHSRP (BioGRID) [PMID 31300519]; KIF11 (BioGRID) [PMID 21151955].
PINK1 interacts with KIF1C (BioGRID) [PMID 31300519]; KLHL9 (BioGRID) [PMID 31300519]; KLK10 (BioGRID) [PMID 33961781]; KLK6 (BioGRID) [PMID 33961781]; KLK7 (BioGRID) [PMID 33961781]; LARP1 (BioGRID) [PMID 31300519]; LARP7 (BioGRID) [PMID 31300519]; LARS1 (BioGRID) [PMID 31300519]; LCN1 (BioGRID) [PMID 31300519]; LCN2 (BioGRID) [PMID 33961781]; LDHA (BioGRID) [PMID 31300519]; LDHAL6B (IntAct) [PMID 32814053]; LDHB (BioGRID) [PMID 31300519]; LGALS7 (BioGRID) [PMID 31300519, 33961781]; LGALS7B (BioGRID) [PMID 31300519, 33961781]; LIMA1 (BioGRID) [PMID 31300519]; LIMCH1 (BioGRID) [PMID 31300519]; LMNA (BioGRID) [PMID 31300519]; LMNB1 (BioGRID) [PMID 31300519]; LMNB2 (BioGRID) [PMID 31300519]; LMO7 (BioGRID) [PMID 31300519]; LRPPRC (BioGRID) [PMID 31300519]; LRRFIP1 (BioGRID) [PMID 31300519]; LUZP1 (BioGRID) [PMID 31300519]; MAGED1 (BioGRID) [PMID 31300519].
PINK1 interacts with MAGED2 (BioGRID) [PMID 31300519]; MAGEE1 (BioGRID) [PMID 31300519]; MAP1B (BioGRID) [PMID 21151955]; MAP1LC3A (BioGRID) [PMID 20153330]; MAP1LC3B (IntAct/BioGRID) [PMID 20153330, 30907226]; MAP3K7 (BioGRID) [PMID 22643835]; MAPKAP1 (BioGRID) [PMID 21177249]; MARCKS (BioGRID) [PMID 31300519]; MARK2 (BioGRID) [PMID 22238344]; MATR3 (BioGRID) [PMID 31300519]; MBD1 (BIND) [PMID 14633992]; MCL1 (BioGRID) [PMID 24999239]; MCM2 (BioGRID) [PMID 31300519]; MCM3 (BioGRID) [PMID 31300519]; MCM4 (BioGRID) [PMID 31300519]; MCM5 (BioGRID) [PMID 31300519]; MCM6 (BioGRID) [PMID 31300519]; MDH1 (BioGRID) [PMID 31300519]; MDH2 (BioGRID) [PMID 31300519]; MECP2 (BIND) [PMID 14633992]; MED6 (BIND) [PMID 15808511]; MFN2 (IntAct/DIP/BioGRID) [PMID 23620051, 35042405]; MGST1 (BioGRID) [PMID 33961781]; MIF (BioGRID) [PMID 31300519]; MISP (BioGRID) [PMID 31300519].
PINK1 interacts with MOV10 (BioGRID) [PMID 31300519]; MPRIP (BioGRID) [PMID 31300519]; MRE11 (BioGRID) [PMID 31300519]; MSH6 (BioGRID) [PMID 31300519]; MSMO1 (BioGRID) [PMID 33961781]; MSN (BioGRID) [PMID 31300519]; MTA2 (BioGRID) [PMID 31300519]; MTHFD1 (BioGRID) [PMID 31300519]; MYH10 (BioGRID) [PMID 31300519]; MYH9 (BioGRID) [PMID 31300519]; MYO1B (BioGRID) [PMID 31300519]; MYO1C (BioGRID) [PMID 31300519]; MYO6 (BioGRID) [PMID 31300519]; NACA (BioGRID) [PMID 31300519]; NAE1 (BioGRID) [PMID 22388932]; NAGK (BioGRID) [PMID 33961781]; NCCRP1 (BioGRID) [PMID 33961781]; NCDN (BioGRID) [PMID 31300519]; NCL (BioGRID) [PMID 31300519]; NDRG1 (BioGRID) [PMID 33961781]; NDRG2 (BioGRID) [PMID 33961781]; NDUFS1 (BioGRID) [PMID 31300519]; NEAT1 (BioGRID) [PMID 32140098]; NEDD4L (BioGRID) [PMID 32140098]; NES (BioGRID) [PMID 33961781].
PINK1 interacts with NEUROG1 (BioGRID) [PMID 31300519]; NEXN (BioGRID) [PMID 31300519]; NFKBIE (IntAct) [PMID 29128334]; NIBAN2 (BioGRID) [PMID 33961781]; NKTR (BioGRID) [PMID 31300519]; NLRX1 (BioGRID) [PMID 33961781]; NME1 (BioGRID) [PMID 31300519]; NME2 (BioGRID) [PMID 31300519]; NME2P1 (BioGRID) [PMID 31300519]; NONO (BioGRID) [PMID 31300519]; NOP2 (BioGRID) [PMID 31300519]; NPEPPS (BioGRID) [PMID 31300519]; NPLOC4 (BioGRID) [PMID 31300519]; NPM1 (BioGRID) [PMID 31300519]; NSDHL (BioGRID) [PMID 33961781]; NSFL1C (BioGRID) [PMID 30783609]; NUFIP2 (BioGRID) [PMID 31300519]; NUMA1 (BioGRID) [PMID 31300519]; NUP155 (BioGRID) [PMID 31300519]; NUP210 (BioGRID) [PMID 31300519]; NUP93 (BioGRID) [PMID 31300519]; OPA1 (BioGRID) [PMID 31300519]; ORM1 (BioGRID) [PMID 33961781]; PA2G4 (BioGRID) [PMID 31300519]; PABPC1 (BioGRID) [PMID 31300519].
PINK1 interacts with PABPC4 (BioGRID) [PMID 31300519]; PABPN1 (BioGRID) [PMID 31300519]; PAICS (BioGRID) [PMID 31300519]; PALM2AKAP2 (BioGRID) [PMID 31300519]; PARK7 (BioGRID) [PMID 16632486, 19229105]; PARL (BioGRID) [PMID 21355049]; PARP1 (BIND/BioGRID) [PMID 15808511, 31300519]; PC (BioGRID) [PMID 33961781]; PCK2 (BioGRID) [PMID 31300519]; PCM1 (BioGRID) [PMID 31300519]; PCYOX1 (BioGRID) [PMID 33961781]; PDCD6IP (BioGRID) [PMID 31300519]; PDIA4 (BioGRID) [PMID 31300519]; PDZK1IP1 (IntAct) [PMID 32814053]; PFAS (BioGRID) [PMID 31300519]; PFN1 (BioGRID) [PMID 31300519]; PFN2 (BioGRID) [PMID 31300519]; PGAM5 (BioGRID) [PMID 21151955, 31177901]; PHB2 (BioGRID) [PMID 31300519]; PHKA1 (BioGRID) [PMID 33961781]; PI3 (BioGRID) [PMID 33961781]; PICALM (BioGRID) [PMID 33961781]; PIP4K2C (BioGRID) [PMID 33961781]; PIP4P2 (IntAct/BioGRID) [PMID 32707033]; PIWIL3 (BioGRID) [PMID 31300519].
PINK1 interacts with PKM (BioGRID) [PMID 31300519]; PKP1 (BioGRID) [PMID 33961781]; PKP2 (BioGRID) [PMID 31300519]; PKP3 (BioGRID) [PMID 33961781]; PLA2G4D (BioGRID) [PMID 33961781]; PLA2G4E (BioGRID) [PMID 33961781]; PLEC (BioGRID) [PMID 31300519]; PLG (BioGRID) [PMID 33961781]; PLIN2 (BioGRID) [PMID 33961781]; PLS3 (BioGRID) [PMID 31300519]; PM20D1 (BioGRID) [PMID 33961781]; PMVK (BioGRID) [PMID 33961781]; PNN (BioGRID) [PMID 31300519]; PNP (IntAct) [PMID 32814053]; POLR2A (BIND) [PMID 15899964]; POR (BioGRID) [PMID 33961781]; PPFIA3 (BioGRID) [PMID 31300519]; PPIA (BioGRID) [PMID 31300519, 33961781]; PPIB (BioGRID) [PMID 31300519]; PPL (BioGRID) [PMID 33961781]; PPP1R12A (BioGRID) [PMID 31300519]; PPP2R1A (BioGRID) [PMID 31300519]; PPP2R5A (BioGRID) [PMID 33961781]; PPP2R5B (BioGRID) [PMID 33961781]; PPP2R5C (BioGRID) [PMID 33961781].
PINK1 interacts with PPP2R5D (BioGRID) [PMID 33961781]; PRDX1 (BioGRID) [PMID 31300519]; PRDX2 (BioGRID) [PMID 31300519]; PRDX6 (BioGRID) [PMID 31300519]; PRKACA (BioGRID) [PMID 30783609]; PRKCSH (BioGRID) [PMID 31300519]; PRKDC (BioGRID) [PMID 21151955, 31300519]; PRKN (IntAct/DIP/BioGRID) [PMID 17052189, 19167501, 19229105, 19358826, 19880420, 19966284 and 20 more]; PRMT5 (BioGRID) [PMID 31300519]; PRP4K (BioGRID) [PMID 31300519]; PRPF40A (BioGRID) [PMID 31300519]; PRPF8 (BioGRID) [PMID 31300519]; PRSS1 (BioGRID) [PMID 31300519]; PRXL2A (BioGRID) [PMID 33961781]; PSAT1 (BioGRID) [PMID 31300519]; PSMA7 (BioGRID) [PMID 31300519]; PSMB5 (BioGRID) [PMID 30783609, 31300519]; PSMC6 (BioGRID) [PMID 21151955]; PSMD1 (BioGRID) [PMID 21151955, 35192838]; PSMD10 (BioGRID) [PMID 33961781]; PSMD11 (BioGRID) [PMID 33961781]; PSMD2 (BioGRID) [PMID 21151955, 31300519]; PSMD3 (BioGRID) [PMID 31300519]; PTCD3 (BioGRID) [PMID 31300519]; PTEN (BioGRID) [PMID 15717329].
PINK1 interacts with RAB14 (BioGRID) [PMID 33961781]; RAB18 (BioGRID) [PMID 33961781]; RAB1B (BioGRID) [PMID 31300519]; RAB38 (BioGRID) [PMID 33961781]; RAB3D (BioGRID) [PMID 33961781]; RAB5C (BioGRID) [PMID 31300519]; RAB8A (IntAct) [PMID 32227113]; RACK1 (BioGRID) [PMID 31300519]; RADX (BioGRID) [PMID 31300519]; RAI14 (BioGRID) [PMID 31300519]; RAN (BioGRID) [PMID 31300519]; RANBP2 (BioGRID) [PMID 31300519]; RARA (BioGRID) [PMID 31300519]; RARS1 (BioGRID) [PMID 31300519]; RB1 (BIND) [PMID 15949438]; RB1CC1 (BioGRID) [PMID 23885119]; RBBP4 (BioGRID) [PMID 31300519]; RBBP7 (BioGRID) [PMID 31300519]; RBL2 (BIND) [PMID 15525513, 15861133]; RBM14 (BioGRID) [PMID 31300519]; RBM15 (BioGRID) [PMID 31300519]; RBM25 (BioGRID) [PMID 31300519]; RBM27 (BioGRID) [PMID 31300519]; RBM39 (BioGRID) [PMID 31300519]; RBMX (BioGRID) [PMID 31300519].
PINK1 interacts with RDH12 (BioGRID) [PMID 33961781]; RDX (BioGRID) [PMID 31300519]; RET (BioGRID) [PMID 31300519]; RHOA (BioGRID) [PMID 35760846]; RHOBTB1 (BIND) [PMID 15949438]; RHOT1 (IntAct/BioGRID) [PMID 22078885, 22396657]; RHOT2 (BioGRID) [PMID 19152501]; RICTOR (BioGRID) [PMID 21177249]; RNF31 (BioGRID) [PMID 36398858]; RNPEP (BioGRID) [PMID 31300519]; RPL10 (BioGRID) [PMID 31300519]; RPL11 (BioGRID) [PMID 31300519]; RPL12 (BioGRID) [PMID 31300519]; RPL13 (BioGRID) [PMID 31300519]; RPL14 (BioGRID) [PMID 31300519]; RPL17 (BioGRID) [PMID 31300519]; RPL18 (BioGRID) [PMID 31300519]; RPL19 (BioGRID) [PMID 31300519]; RPL21 (BioGRID) [PMID 31300519]; RPL22 (BioGRID) [PMID 31300519]; RPL23A (BioGRID) [PMID 31300519]; RPL24 (BioGRID) [PMID 31300519]; RPL27 (BioGRID) [PMID 31300519]; RPL27A (BioGRID) [PMID 31300519]; RPL28 (BioGRID) [PMID 31300519].
PINK1 interacts with RPL29 (BioGRID) [PMID 31300519]; RPL35 (BioGRID) [PMID 31300519]; RPL5 (BioGRID) [PMID 31300519]; RPL7 (BioGRID) [PMID 31300519]; RPL9 (BioGRID) [PMID 31300519]; RPL9P7 (BioGRID) [PMID 31300519]; RPL9P8 (BioGRID) [PMID 31300519]; RPN1 (BioGRID) [PMID 31300519]; RPN2 (BioGRID) [PMID 31300519]; RPS14 (BioGRID) [PMID 31300519]; RPS15A (BioGRID) [PMID 31300519]; RPS16 (BioGRID) [PMID 31300519]; RPS18 (BioGRID) [PMID 31300519]; RPS26P11 (BioGRID) [PMID 31300519]; RPS27A (DIP) [PMID 19966284, 23620051]; RPS3 (BioGRID) [PMID 31300519]; RPS3A (BioGRID) [PMID 31300519]; RPS4Y1 (BioGRID) [PMID 33961781]; RPS6 (BioGRID) [PMID 31300519]; RPS7 (BioGRID) [PMID 31300519]; RPS8 (BioGRID) [PMID 31300519]; RPS9 (BioGRID) [PMID 31300519]; RPSA (BioGRID) [PMID 31300519]; S100A2 (BioGRID) [PMID 33961781]; S100A7 (BioGRID) [PMID 31300519, 33961781].
PINK1 interacts with S100A7A (BioGRID) [PMID 33961781]; S100A8 (BioGRID) [PMID 31300519, 33961781]; S100A9 (BioGRID) [PMID 31300519, 33961781]; SAMM50 (BioGRID) [PMID 27153535, 29874585]; SAR1B (BioGRID) [PMID 33961781]; SARM1 (BioGRID) [PMID 23885119]; SART1 (BioGRID) [PMID 31300519]; SBSN (BioGRID) [PMID 31300519, 33961781]; SCN5A (BioGRID) [PMID 31300519]; SDHA (BioGRID) [PMID 31300519]; SDR9C7 (BioGRID) [PMID 33961781]; SEC23A (BioGRID) [PMID 31300519]; SEC61B (BioGRID) [PMID 31300519]; SEMG1 (BioGRID) [PMID 31300519]; SEPTIN9 (BioGRID) [PMID 31300519]; SERPINA3 (BioGRID) [PMID 33961781]; SERPINA9 (BioGRID) [PMID 33961781]; SERPINB13 (BioGRID) [PMID 33961781]; SERPINB2 (BioGRID) [PMID 33961781]; SERPINB3 (BioGRID) [PMID 33961781]; SERPINB4 (IntAct/BioGRID) [PMID 32707033, 33961781]; SERPINB7 (BioGRID) [PMID 33961781]; SF3A1 (BioGRID) [PMID 31300519]; SF3B1 (BioGRID) [PMID 31300519]; SF3B2 (BioGRID) [PMID 31300519].
PINK1 interacts with SF3B3 (BioGRID) [PMID 31300519]; SFPQ (BioGRID) [PMID 31300519]; SHKBP1 (BioGRID) [PMID 31300519]; SHROOM3 (BioGRID) [PMID 31300519]; SIAH1 (BioGRID) [PMID 36307912]; SIAH3 (BioGRID) [PMID 36307912]; SLC1A5 (BioGRID) [PMID 31300519]; SLC25A3 (BioGRID) [PMID 31300519]; SLC25A31 (BioGRID) [PMID 33961781]; SLC25A5 (BioGRID) [PMID 31300519]; SLC3A2 (BioGRID) [PMID 31300519]; SMARCA4 (BIND) [PMID 15780937]; SMC1A (BioGRID) [PMID 31300519]; SMC3 (BioGRID) [PMID 31300519]; SMC4 (BioGRID) [PMID 31300519]; SMPDL3B (BioGRID) [PMID 31300519]; SNCA (BioGRID) [PMID 19167501, 27334109]; SNCAIP (BioGRID) [PMID 15894486]; SND1 (BioGRID) [PMID 31300519]; SNRNP200 (BioGRID) [PMID 31300519]; SNRNP27 (BioGRID) [PMID 31300519]; SOCS4 (IntAct/BioGRID) [PMID 25814554]; SON (BioGRID) [PMID 31300519]; SPAG8 (IntAct) [PMID 32814053]; SPAG9 (BioGRID) [PMID 31300519].
PINK1 interacts with SPATC1L (IntAct) [PMID 35914814]; SPECC1 (BioGRID) [PMID 31300519]; SPECC1L (BioGRID) [PMID 31300519]; SPTAN1 (BioGRID) [PMID 31300519]; SPTBN1 (BioGRID) [PMID 31300519]; SPTBN2 (BioGRID) [PMID 31300519]; SQOR (BioGRID) [PMID 33961781]; SQSTM1 (IntAct/BioGRID) [PMID 30907226, 31300519, 32707033]; SRP68 (BioGRID) [PMID 31300519]; SRP72 (BioGRID) [PMID 31300519]; SRRM1 (BioGRID) [PMID 31300519]; SRRM2 (BioGRID) [PMID 31300519]; SRSF4 (BioGRID) [PMID 31300519]; SRSF7 (BioGRID) [PMID 31300519]; SSB (BioGRID) [PMID 31300519]; ST13 (BioGRID) [PMID 31300519]; ST13P4 (BioGRID) [PMID 31300519]; ST6GALNAC6 (BioGRID) [PMID 32140098]; STAT3 (IntAct/BioGRID) [PMID 25814554, 33961781]; STIP1 (BioGRID) [PMID 31300519]; SUGP2 (BioGRID) [PMID 31300519]; SULT2B1 (BioGRID) [PMID 33961781]; SUPT16H (BioGRID) [PMID 31300519]; SYNCRIP (BioGRID) [PMID 31300519]; TACC3 (BioGRID) [PMID 31300519].
PINK1 interacts with TAF1 (BIND) [PMID 15899964, 15988478]; TCF25 (BioGRID) [PMID 31300519]; TCP1 (BioGRID) [PMID 31300519]; TEAD1 (IntAct) [PMID 32814053]; TERB1 (BioGRID) [PMID 31300519]; TF (BioGRID) [PMID 33961781]; TGM1 (BioGRID) [PMID 33961781]; TGM2 (BioGRID) [PMID 25557247]; TGM3 (BioGRID) [PMID 31300519]; THRA (BIND) [PMID 15808511]; THRAP3 (BioGRID) [PMID 31300519]; TIMM23 (IntAct) [PMID 24357652]; TIMM50 (BioGRID) [PMID 30783609]; TKT (BioGRID) [PMID 31300519]; TLN1 (BioGRID) [PMID 31300519]; TOLLIP (BioGRID) [PMID 23244239]; TOMM20 (IntAct/BioGRID) [PMID 20153330, 22280891, 23885119, 24357652]; TOMM22 (BioGRID) [PMID 22280891]; TOMM40 (BioGRID) [PMID 22280891, 28438176, 30783609, 33961781]; TOMM70 (BioGRID) [PMID 22280891]; TPI1 (BioGRID) [PMID 31300519]; TRAF3 (BioGRID) [PMID 31139191]; TRAF6 (BioGRID) [PMID 22643835, 23885119]; TRAP1 (IntAct/DIP/BioGRID) [PMID 17579517, 31300519]; TRIM16 (BioGRID) [PMID 33961781].
PINK1 interacts with TRIM28 (BioGRID) [PMID 31300519]; TRIM29 (BioGRID) [PMID 33961781]; TRIM32 (BioGRID) [PMID 31300519]; TRPC4 (BioGRID) [PMID 31300519]; TUBA1A (BioGRID) [PMID 21151955]; TUBA1B (BioGRID) [PMID 31300519]; TUBA1C (BioGRID) [PMID 31300519]; TUBB (BioGRID) [PMID 21151955, 31300519]; TUBB4B (BioGRID) [PMID 31300519]; TUBB6 (BioGRID) [PMID 31300519]; TUFM (BioGRID) [PMID 31300519]; TXLNA (BioGRID) [PMID 31300519]; TXN (BioGRID) [PMID 31300519]; TYMP (BioGRID) [PMID 33961781]; U2SURP (BioGRID) [PMID 31300519]; UBA1 (BioGRID) [PMID 31300519]; UBA52 (DIP) [PMID 19966284, 23620051]; UBAP2 (BioGRID) [PMID 31300519]; UBB (DIP) [PMID 19966284, 23620051]; UBC (IntAct/DIP/BioGRID) [PMID 19966284, 23620051, 24751536, 24784582, 25474007, 25847540 and 5 more]; UBE2M (BioGRID) [PMID 22388932]; UBE2O (BioGRID) [PMID 31300519]; UBE4B (BioGRID) [PMID 31300519]; UBQLN2 (BioGRID) [PMID 31300519]; ULK1 (BioGRID) [PMID 30907226].
PINK1 interacts with UQCRC2 (BioGRID) [PMID 31300519]; USP36 (BioGRID) [PMID 31300519]; VARS1 (BioGRID) [PMID 31300519]; VCL (BioGRID) [PMID 31300519]; VCP (BioGRID) [PMID 30783609, 31300519]; VDAC1 (BioGRID) [PMID 31300519, 35042405]; VDAC2 (BioGRID) [PMID 31300519]; VIM (BioGRID) [PMID 23885119, 31300519, 33961781]; VPS29 (IntAct) [PMID 32814053]; WRNIP1 (BioGRID) [PMID 31300519]; XRCC6 (BioGRID) [PMID 31300519]; YAP1 (BioGRID) [PMID 31139191]; YBX1 (BioGRID) [PMID 31300519]; YWHAE (BioGRID) [PMID 31300519]; YWHAG (BioGRID) [PMID 31300519]; YWHAQ (BioGRID) [PMID 31300519]; YWHAZ (BioGRID) [PMID 31300519]; ZBTB33 (BIND) [PMID 15543138]; ZC3H13 (BioGRID) [PMID 31300519]; ZC3H14 (BioGRID) [PMID 31300519]; ZC3H3 (BioGRID) [PMID 31300519]; ZNF326 (BioGRID) [PMID 31300519]; ZNF366 (IntAct) [PMID 32814053]; ZNF804B (BioGRID) [PMID 31300519]; ZYX (BioGRID) [PMID 31300519].
PINK1 is in a complex with PARK7 (CORUM) [PMID 19229105]; PRKN (CORUM) [PMID 19229105]; RHOT2 (CORUM) [PMID 19152501]; TRAK1 (CORUM) [PMID 19152501].